Microstomia
Homo sapiens, DisGeNET, all sources

UMLS: C0026034
Class: Congenital Abnormality

Score 0.1 to 0.3 (171):
ABL1, AKT1, BIN1, APC, ARVCF, RERE, BCR, BMP2, BMPR1A, CCND2, CDC6, CHRNG, COL2A1, COL3A1, COL7A1, COL11A1, COL11A2, COMT, CREBBP, CRKL, DHCR24, EDN1, EP300, BPTF, FBN1,
FGFR2, FLNA, GABRD, GBA1, GJA1, GNAI3, GP1BB, HIVEP2, HSPG2, IGF1R, ITGA3, LAMA3, LAMB3, LAMC2, LMNA, LTBP3, SMAD4, MAF, MCM5, MECP2, MMP1, MUSK, MYBPC1, MYH3, NFIA,
NFIX, NONO, NOTCH2, ORC1, ORC4, OTX2, PAFAH1B1, PAX3, PIGA, PIK3CA, PIK3R2, PLCB4, PRRX1, POLD1, MAPK1, PTCH1, PTEN, ALDH18A1, RPL10, RREB1, RYR1, SKI, SMS, SON, TAF6,
TBX1, TCOF1, TNNI2, TNNT3, TPM2, TTN, TTPA, HIRA, TWIST1, UFD1, WNT3, YWHAE, PCGF2, ZBTB16, BRPF1, CDC45, KCNAB2, CDK13, TP63, DCHS1, CRLF1, TRIP4, COG1, RECQL4, CHST3,
TBX4, ADAMTS3, POLR1C, SEC24C, SKIC3, SEMA3E, EIF4A3, AMMECR1, MED12, AKT3, HUWE1, PQBP1, ZMPSTE24, SPEG, SEPTIN9, SRCAP, TXNL4A, MAPRE2, TLK2, POLR3A, B4GALT7, CHSY1, POGZ, MAPK8IP3, CAMTA1,
SATB2, CLCF1, ATP6V0A2, PIGN, ORC6, RTTN, SIN3A, SH2B1, AUTS2, ZBTB20, B3GAT3, DCPS, DSE, SLC25A24, DONSON, GMNN, POLR1D, RLIM, RIPK4, BPNT2, CHD7, OSGEP, IARS2, FAM20C, GATAD2B,
TRMT5, PIEZO2, PRDM16, BCL11B, FAT4, FBXO11, CDT1, UBE3B, COG7, CHST14, SP7, CANT1, TBC1D20, GSC, CCBE1, TUBB, JMJD1C, PHACTR1, NALCN, RSPO2, FREM2

Score below 0.1, mostly text-mined (1):
- BARX1 (BARX homeobox 1)
